striated muscle myosin thick filament (GO:0005863)
Caenorhabditis elegans, WormEnrichr library GO Cellular Component GeneRIF Predicted zscore

Set type: genes predicted for the term from their co-expression with genes already linked to it

Genes (200):
hir-1, ncx-2, gas-1, C18B2.5, dys-1, got-1.2, bicd-1, let-805, nep-22, sma-5, fln-2, mup-2, cfh-1, rgl-1, saeg-1, unc-73, gldi-9, tax-6, egl-15, dnbp-1, haf-4, T19D12.1, cor-1, asb-2, unc-36,
ptr-14, frm-3, maph-1.1, ptr-21, unc-15, twk-8, rskn-2, gei-1, F44B9.2, nhr-41, klp-3, aagr-4, tln-1, tsp-14, gly-6, zyx-1, xdh-1, ifb-2, egl-8, dct-6, W05F2.4, sca-1, ncr-1, R07E3.1, dre-1,
dapk-1, F10G8.8, nrfl-1, inx-5, ketn-1, myrf-1, kcc-2, F35H10.10, csq-1, soc-2, dec-7, T21B6.3, atgp-1, dpy-18, T04B8.5, klp-4, deb-1, grh-1, srap-1, Y54F10AM.8, oac-46, blmp-1, kin-2, ifa-1, him-4,
unc-89, sdha-1, hlb-1, smp-2, dlk-1, F36G3.1, ucr-2.2, mlc-1, spv-1, F14B8.5, nep-2, zipt-13, nkb-3, hum-4, egl-19, ptr-1, let-2, fut-8, ifo-1, F07A11.4, shn-1, rig-6, plc-1, itx-1, mca-3,
ZC190.4, kin-29, unc-68, ptc-3, ptp-1, tric-1B.1, trak-1, nep-17, gyg-1, lgx-1, sorb-1, bli-3, inx-13, pqn-35, mrp-1, ace-2, pan-1, C14H10.3, ifp-1, cdh-1, ifb-1, hum-6, uig-1, jph-1, F32B5.7,
atn-1, unc-82, mlk-1, prmn-1, ceh-18, dep-1, egl-13, gon-1, bar-1, F21C10.7, alp-1, F54D1.6, acy-3, unc-52, wdr-62, F35A5.1, F43B10.1, unc-53, myo-3, lev-11, nhx-8, set-30, R09H10.5, acs-5, ampd-1,
bam-2, ctsa-2, tmc-2, unc-22, mig-6, vab-10, T23E7.2, T12D8.9, F55H12.3, dpf-1, hex-2, hif-1, vab-19, tag-343, C05D10.4, cpna-2, Y45F10B.13, egl-44, kgb-1, pat-2, mup-4, tag-278, acn-1, mct-4, tns-1,
pat-12, T23F2.2, sup-37, unc-83, mca-2, nhl-1, unc-70, unc-112, T28D6.4, C38H2.2, mxt-1, pes-7, unc-44, F13D2.1, emb-9, C34F6.10, lim-9, K09A9.6, ifd-1, fdgt-1, eps-8, fbxl-4, slo-1, tmem-24, pat-4
